HOMEZ (homeobox and leucine zipper encoding) (part 2 of 4)
Homo sapiens, GTRD 20.06

Method: at least one ChIP-seq meta-cluster of the factor in the promoter, -1000 to +100 bp from the transcription start site

Bound genes, continued:
ENSG00000124224, ENSG00000124593, ENSG00000126861, ENSG00000140650, ENSG00000141979, ENSG00000144785, ENSG00000145979, ENSG00000150526, ENSG00000151327, ENSG00000154874, ENSG00000158169, ENSG00000159216, ENSG00000162840, ENSG00000163156, ENSG00000164053, ENSG00000165121, ENSG00000166272, ENSG00000167774, ENSG00000168852, ENSG00000169093, ENSG00000170919, ENSG00000172014, ENSG00000174840, ENSG00000176124, ENSG00000176912,
ENSG00000177337, ENSG00000178636, ENSG00000178882, ENSG00000180071, ENSG00000180189, ENSG00000180385, ENSG00000181222, ENSG00000182057, ENSG00000182621, ENSG00000182912, ENSG00000184220, ENSG00000184414, ENSG00000185168, ENSG00000186301, ENSG00000186369, ENSG00000186448, ENSG00000186854, ENSG00000187534, ENSG00000196096, ENSG00000196295, ENSG00000196605, ENSG00000196826, ENSG00000196951, ENSG00000197099, ENSG00000197536,
ENSG00000197670, ENSG00000197912, ENSG00000198211, ENSG00000198948, ENSG00000200084, ENSG00000202360, ENSG00000203441, ENSG00000203546, ENSG00000203761, ENSG00000203804, ENSG00000204709, ENSG00000204860, ENSG00000205361, ENSG00000205534, ENSG00000205794, ENSG00000212127, ENSG00000212978, ENSG00000213061, ENSG00000213160, ENSG00000213204, ENSG00000213228, ENSG00000213297, ENSG00000213486, ENSG00000213946, ENSG00000214223,
ENSG00000214369, ENSG00000214439, ENSG00000214646, ENSG00000214796, ENSG00000214900, ENSG00000214999, ENSG00000215110, ENSG00000215154, ENSG00000215158, ENSG00000215464, ENSG00000215483, ENSG00000215790, ENSG00000215838, ENSG00000215878, ENSG00000216519, ENSG00000217801, ENSG00000218363, ENSG00000218617, ENSG00000218902, ENSG00000220347, ENSG00000220804, ENSG00000223398, ENSG00000223458, ENSG00000223473, ENSG00000223508,
ENSG00000223635, ENSG00000223725, ENSG00000223745, ENSG00000223768, ENSG00000223797, ENSG00000223813, ENSG00000224032, ENSG00000224043, ENSG00000224063, ENSG00000224086, ENSG00000224157, ENSG00000224358, ENSG00000224441, ENSG00000224467, ENSG00000224505, ENSG00000224579, ENSG00000224616, ENSG00000224647, ENSG00000224897, ENSG00000224916, ENSG00000225076, ENSG00000225173, ENSG00000225415, ENSG00000225446, ENSG00000225506,
ENSG00000225511, ENSG00000225650, ENSG00000225728, ENSG00000225760, ENSG00000225806, ENSG00000225813, ENSG00000225880, ENSG00000225969, ENSG00000225975, ENSG00000226048, ENSG00000226239, ENSG00000226242, ENSG00000226314, ENSG00000226419, ENSG00000226445, ENSG00000226580, ENSG00000226652, ENSG00000226747, ENSG00000226803, ENSG00000226819, ENSG00000226853, ENSG00000226864, ENSG00000227014, ENSG00000227028, ENSG00000227036,
ENSG00000227038, ENSG00000227110, ENSG00000227236, ENSG00000227482, ENSG00000227540, ENSG00000227573, ENSG00000227589, ENSG00000227634, ENSG00000227671, ENSG00000227702, ENSG00000227722, ENSG00000227775, ENSG00000227790, ENSG00000227864, ENSG00000228002, ENSG00000228043, ENSG00000228065, ENSG00000228144, ENSG00000228175, ENSG00000228242, ENSG00000228265, ENSG00000228274, ENSG00000228288, ENSG00000228327, ENSG00000228393,
ENSG00000228616, ENSG00000228624, ENSG00000228695, ENSG00000228700, ENSG00000228750, ENSG00000228782, ENSG00000228791, ENSG00000228801, ENSG00000228816, ENSG00000228839, ENSG00000228903, ENSG00000228917, ENSG00000228933, ENSG00000229112, ENSG00000229143, ENSG00000229155, ENSG00000229167, ENSG00000229276, ENSG00000229291, ENSG00000229365, ENSG00000229388, ENSG00000229582, ENSG00000229666, ENSG00000229766, ENSG00000229947,
ENSG00000230021, ENSG00000230091, ENSG00000230124, ENSG00000230185, ENSG00000230201, ENSG00000230216, ENSG00000230300, ENSG00000230310, ENSG00000230438, ENSG00000230457, ENSG00000230570, ENSG00000230641, ENSG00000230647, ENSG00000230710, ENSG00000230866, ENSG00000230918, ENSG00000230952, ENSG00000231113, ENSG00000231170, ENSG00000231187, ENSG00000231188, ENSG00000231196, ENSG00000231294, ENSG00000231304, ENSG00000231703,
ENSG00000231802, ENSG00000231822, ENSG00000231856, ENSG00000231881, ENSG00000231988, ENSG00000231991, ENSG00000232065, ENSG00000232104, ENSG00000232202, ENSG00000232493, ENSG00000232568, ENSG00000232807, ENSG00000232874, ENSG00000232909, ENSG00000233038, ENSG00000233044, ENSG00000233098, ENSG00000233225, ENSG00000233246, ENSG00000233255, ENSG00000233396, ENSG00000233492, ENSG00000233509, ENSG00000233780, ENSG00000233825,
ENSG00000233998, ENSG00000234036, ENSG00000234174, ENSG00000234233, ENSG00000234350, ENSG00000234494, ENSG00000234509, ENSG00000234688, ENSG00000234690, ENSG00000234811, ENSG00000235010, ENSG00000235021, ENSG00000235084, ENSG00000235214, ENSG00000235308, ENSG00000235494, ENSG00000235501, ENSG00000235669, ENSG00000235763, ENSG00000235910, ENSG00000235944, ENSG00000236008, ENSG00000236053, ENSG00000236153, ENSG00000236200,
ENSG00000236307, ENSG00000236318, ENSG00000236347, ENSG00000236352, ENSG00000236514, ENSG00000236763, ENSG00000236816, ENSG00000237004, ENSG00000237021, ENSG00000237027, ENSG00000237166, ENSG00000237265, ENSG00000237276, ENSG00000237298, ENSG00000237301, ENSG00000237361, ENSG00000237490, ENSG00000237494, ENSG00000237525, ENSG00000237601, ENSG00000237637, ENSG00000237643, ENSG00000237753, ENSG00000237799, ENSG00000237854,
ENSG00000237888, ENSG00000238164, ENSG00000238166, ENSG00000238221, ENSG00000238279, ENSG00000238290, ENSG00000238344, ENSG00000239523, ENSG00000239828, ENSG00000239899, ENSG00000239969, ENSG00000240050, ENSG00000240063, ENSG00000240216, ENSG00000242198, ENSG00000242242, ENSG00000243024, ENSG00000243243, ENSG00000243280, ENSG00000243583, ENSG00000244065, ENSG00000244167, ENSG00000244255, ENSG00000244301, ENSG00000244480,
ENSG00000244513, ENSG00000244619, ENSG00000244879, ENSG00000245281, ENSG00000245322, ENSG00000245552, ENSG00000245750, ENSG00000245904, ENSG00000245910, ENSG00000245958, ENSG00000246250, ENSG00000246334, ENSG00000246560, ENSG00000246889, ENSG00000246898, ENSG00000246982, ENSG00000247199, ENSG00000247317, ENSG00000247324, ENSG00000247570, ENSG00000247844, ENSG00000248050, ENSG00000248092, ENSG00000248101, ENSG00000248128,
ENSG00000248161, ENSG00000248227, ENSG00000248235, ENSG00000248275, ENSG00000248503, ENSG00000248652, ENSG00000248727, ENSG00000248740, ENSG00000248925, ENSG00000248993, ENSG00000249085, ENSG00000249141, ENSG00000249240, ENSG00000249378, ENSG00000249540, ENSG00000249572, ENSG00000249661, ENSG00000249673, ENSG00000249740, ENSG00000249746, ENSG00000249846, ENSG00000249956, ENSG00000250061, ENSG00000250264, ENSG00000250299,
ENSG00000250349, ENSG00000250362, ENSG00000250634, ENSG00000250678, ENSG00000250938, ENSG00000251131, ENSG00000251161, ENSG00000251164, ENSG00000251298, ENSG00000251516, ENSG00000251550, ENSG00000251583, ENSG00000251675, ENSG00000251680, ENSG00000251682, ENSG00000251685, ENSG00000252139, ENSG00000252200, ENSG00000252409, ENSG00000253047, ENSG00000253111, ENSG00000253196, ENSG00000253257, ENSG00000253330, ENSG00000253428,
ENSG00000253445, ENSG00000253477, ENSG00000253535, ENSG00000253552, ENSG00000253582, ENSG00000253603, ENSG00000253618, ENSG00000253666, ENSG00000253695, ENSG00000253771, ENSG00000253819, ENSG00000253852, ENSG00000253919, ENSG00000253981, ENSG00000254233, ENSG00000254363, ENSG00000254601, ENSG00000254692, ENSG00000254699, ENSG00000254732, ENSG00000254842, ENSG00000254860, ENSG00000254924, ENSG00000254979, ENSG00000255104,
ENSG00000255121, ENSG00000255136, ENSG00000255139, ENSG00000255145, ENSG00000255182, ENSG00000255234, ENSG00000255254, ENSG00000255267, ENSG00000255292, ENSG00000255401, ENSG00000255432, ENSG00000255439, ENSG00000255508, ENSG00000255517, ENSG00000255568, ENSG00000255585, ENSG00000255663, ENSG00000255835, ENSG00000255921, ENSG00000255966, ENSG00000255968, ENSG00000255992, ENSG00000256028, ENSG00000256044, ENSG00000256073,
ENSG00000256159, ENSG00000256164, ENSG00000256206, ENSG00000256372, ENSG00000256377, ENSG00000256594, ENSG00000256632, ENSG00000256861, ENSG00000256925, ENSG00000256950, ENSG00000256966, ENSG00000256969, ENSG00000257052, ENSG00000257135, ENSG00000257155, ENSG00000257433, ENSG00000257489, ENSG00000257763, ENSG00000257808, ENSG00000257818, ENSG00000257839, ENSG00000257878, ENSG00000257921, ENSG00000258017, ENSG00000258168,
ENSG00000258186, ENSG00000258253, ENSG00000258285, ENSG00000258311, ENSG00000258325, ENSG00000258404, ENSG00000258446, ENSG00000258457, ENSG00000258465, ENSG00000258474, ENSG00000258504, ENSG00000258539, ENSG00000258591, ENSG00000258620, ENSG00000258633, ENSG00000258653, ENSG00000258658, ENSG00000258665, ENSG00000258677, ENSG00000258728, ENSG00000258881, ENSG00000258897, ENSG00000258941, ENSG00000258957, ENSG00000258968,
ENSG00000258999, ENSG00000259053, ENSG00000259059, ENSG00000259060, ENSG00000259080, ENSG00000259132, ENSG00000259164, ENSG00000259235, ENSG00000259251, ENSG00000259316, ENSG00000259347, ENSG00000259349, ENSG00000259409, ENSG00000259467, ENSG00000259474, ENSG00000259522, ENSG00000259579, ENSG00000259595, ENSG00000259641, ENSG00000259699, ENSG00000259709, ENSG00000259738, ENSG00000259753, ENSG00000259788, ENSG00000259826,
ENSG00000259867, ENSG00000259900, ENSG00000259910, ENSG00000259924, ENSG00000259943, ENSG00000259984, ENSG00000260000, ENSG00000260018, ENSG00000260031, ENSG00000260093, ENSG00000260101, ENSG00000260148, ENSG00000260156, ENSG00000260170, ENSG00000260213, ENSG00000260219, ENSG00000260233, ENSG00000260249, ENSG00000260274, ENSG00000260281, ENSG00000260285, ENSG00000260342, ENSG00000260352, ENSG00000260404, ENSG00000260430,
ENSG00000260475, ENSG00000260498, ENSG00000260526, ENSG00000260537, ENSG00000260572, ENSG00000260608, ENSG00000260669, ENSG00000260714, ENSG00000260729, ENSG00000260735, ENSG00000260774, ENSG00000260782, ENSG00000260874, ENSG00000260914, ENSG00000260927, ENSG00000260992, ENSG00000261029, ENSG00000261054, ENSG00000261071, ENSG00000261147, ENSG00000261227, ENSG00000261242, ENSG00000261348, ENSG00000261349, ENSG00000261420,
ENSG00000261423, ENSG00000261427, ENSG00000261439, ENSG00000261485, ENSG00000261514, ENSG00000261522, ENSG00000261553, ENSG00000261595, ENSG00000261645, ENSG00000261717, ENSG00000261832, ENSG00000261886, ENSG00000262099, ENSG00000262481, ENSG00000262587, ENSG00000262633, ENSG00000262660, ENSG00000262691, ENSG00000262728, ENSG00000262772, ENSG00000262801, ENSG00000262879, ENSG00000263212, ENSG00000263293, ENSG00000263307,
ENSG00000263627, ENSG00000263809, ENSG00000263934, ENSG00000264300, ENSG00000264404, ENSG00000264443, ENSG00000264488, ENSG00000264538, ENSG00000264545, ENSG00000264575, ENSG00000264630, ENSG00000264772, ENSG00000264845, ENSG00000265028, ENSG00000265257, ENSG00000265293, ENSG00000265342, ENSG00000265451, ENSG00000265758, ENSG00000265818, ENSG00000265907, ENSG00000266117, ENSG00000266304, ENSG00000266473, ENSG00000266501,
ENSG00000266575, ENSG00000266955, ENSG00000266997, ENSG00000267001, ENSG00000267002, ENSG00000267036, ENSG00000267084, ENSG00000267110, ENSG00000267140, ENSG00000267173, ENSG00000267174, ENSG00000267179, ENSG00000267228, ENSG00000267239, ENSG00000267261, ENSG00000267280, ENSG00000267314, ENSG00000267321, ENSG00000267322, ENSG00000267334, ENSG00000267385, ENSG00000267395, ENSG00000267475, ENSG00000267653, ENSG00000267676,
ENSG00000267699, ENSG00000267740, ENSG00000267750, ENSG00000267852, ENSG00000267858, ENSG00000267986, ENSG00000268107, ENSG00000268364, ENSG00000268643, ENSG00000268744, ENSG00000268750, ENSG00000268790, ENSG00000268858, ENSG00000269038, ENSG00000269107, ENSG00000269110, ENSG00000269139, ENSG00000269476, ENSG00000269533, ENSG00000269680, ENSG00000269749, ENSG00000269921, ENSG00000270008, ENSG00000270024, ENSG00000270069,
ENSG00000270090, ENSG00000270136, ENSG00000270299, ENSG00000270332, ENSG00000270344, ENSG00000270419, ENSG00000270504, ENSG00000270562, ENSG00000270694, ENSG00000270761, ENSG00000270876, ENSG00000271040, ENSG00000271049, ENSG00000271284, ENSG00000271380, ENSG00000271399, ENSG00000271430, ENSG00000271443, ENSG00000271495, ENSG00000271714, ENSG00000271849, ENSG00000271855, ENSG00000271918, ENSG00000271991, ENSG00000272086,
ENSG00000272146, ENSG00000272162, ENSG00000272192, ENSG00000272205, ENSG00000272259, ENSG00000272273, ENSG00000272277, ENSG00000272298, ENSG00000272384, ENSG00000272459, ENSG00000272502, ENSG00000272523, ENSG00000272524, ENSG00000272556, ENSG00000272617, ENSG00000272645, ENSG00000272663, ENSG00000272677, ENSG00000272679, ENSG00000272693, ENSG00000272721, ENSG00000272741, ENSG00000272752, ENSG00000272869, ENSG00000272888,
ENSG00000272896, ENSG00000272916, ENSG00000272921, ENSG00000272931, ENSG00000272980, ENSG00000273004, ENSG00000273015, ENSG00000273066, ENSG00000273154, ENSG00000273155, ENSG00000273171, ENSG00000273184, ENSG00000273217, ENSG00000273249, ENSG00000273269, ENSG00000273272, ENSG00000273297, ENSG00000273340, ENSG00000273345, ENSG00000273432, ENSG00000273571, ENSG00000273596, ENSG00000273654, ENSG00000273701, ENSG00000273724,
ENSG00000274259, ENSG00000274430, ENSG00000274605, ENSG00000274717, ENSG00000274760, ENSG00000274874, ENSG00000274922, ENSG00000275161, ENSG00000275198, ENSG00000275359, ENSG00000275386, ENSG00000275395, ENSG00000275634, ENSG00000275645, ENSG00000275646, ENSG00000275674, ENSG00000275688, ENSG00000275944, ENSG00000276386, ENSG00000276470, ENSG00000276784, ENSG00000276805, ENSG00000277072, ENSG00000277108, ENSG00000277112,
ENSG00000277460, ENSG00000277602, ENSG00000277653, ENSG00000277782, ENSG00000277809, ENSG00000277830, ENSG00000278013, ENSG00000278144, ENSG00000278400, ENSG00000278901, ENSG00000278951, ENSG00000278952, ENSG00000278953, ENSG00000279048, ENSG00000279066, ENSG00000279068, ENSG00000279093, ENSG00000279114, ENSG00000279126, ENSG00000279140, ENSG00000279212, ENSG00000279221, ENSG00000279257, ENSG00000279259, ENSG00000279283,
ENSG00000279362, ENSG00000279407, ENSG00000279446, ENSG00000279472, ENSG00000279488, ENSG00000279491, ENSG00000279539, ENSG00000279546, ENSG00000279584, ENSG00000279591, ENSG00000279592, ENSG00000279613, ENSG00000279641, ENSG00000279650, ENSG00000279663, ENSG00000279689, ENSG00000279691, ENSG00000279708, ENSG00000279742, ENSG00000279747, ENSG00000279775, ENSG00000279799, ENSG00000279806, ENSG00000279840, ENSG00000279852,
ENSG00000279879, ENSG00000279886, ENSG00000279901, ENSG00000279930, ENSG00000279988, ENSG00000280022, ENSG00000280028, ENSG00000280032, ENSG00000280073, ENSG00000280129, ENSG00000280138, ENSG00000280139, ENSG00000280151, ENSG00000280152, ENSG00000280160, ENSG00000280194, ENSG00000280211, ENSG00000280232, ENSG00000280247, ENSG00000280277, ENSG00000280303, ENSG00000280331, ENSG00000280362, ENSG00000280367, ENSG00000280400,
ENSG00000280426, ENSG00000280440, ENSG00000280671, ENSG00000280734, ENSG00000280744, ENSG00000280893, ENSG00000280987, ENSG00000281126, ENSG00000281162, ENSG00000281311, ENSG00000281348, ENSG00000282278, ENSG00000282527, ENSG00000282682, ENSG00000282804, ENSG00000282827, ENSG00000282836, ENSG00000282870, ENSG00000282988, ENSG00000282996, ENSG00000283023, ENSG00000283156, ENSG00000283196, ENSG00000283201, ENSG00000283208,
ENSG00000283219, ENSG00000283245, ENSG00000283299, ENSG00000283321, ENSG00000283352, ENSG00000283430, ENSG00000283460, ENSG00000283485, ENSG00000283515, ENSG00000283549, ENSG00000283563, ENSG00000283580, ENSG00000283619, ENSG00000283627, ENSG00000283635, ENTPD1-AS1, ENTPD3-AS1, ENTPD6, ENTPD7, ENTPD8, ENTREP3, EOGT, EOLA1, EOLA1-DT, EOLA2,
EOLA2-DT, EP300-AS1, EP400, EP400P1, EPAS1, EPB41, EPB41L2, EPB41L4B, EPC1, EPC1-AS1, EPC2, EPCAM, EPCIP-AS1, EPG5, EPHA1, EPHA10, EPHA2, EPHA3, EPHB4, EPHX1, EPOR, EPRS1, EPS8, EPS8L2, EPS8L3,
ERAP1, ERBB2, ERBB3, ERBIN, ERC1, ERCC1, ERCC4, ERCC5, ERCC6L, ERCC6L2, ERCC6L2-AS1, ERCC8, ERF, ERG28, ERGIC2, ERH, ERI1, ERI2, ERI3, ERICH6, ERICH6-AS1, ERLEC1, ERLIN2, ERLN, ERMARD,
ERMP1, ERO1B, ERRFI1, ERVK3-1, ESAM, ESAM-AS1, ESCO1, ESCO2, ESF1, ESPN, ESRP2, ESRRA, ESYT1, ESYT2, ESYT3, ETAA1, ETF1, ETFA, ETFB, ETFBKMT, ETFDH, ETHE1, ETS2, ETV4, ETV6,
EVA1A, EVA1A-AS, EVA1B, EVI5L, EVL, EVPL, EXD2, EXD3, EXO1, EXOC1, EXOC2, EXOC3L1, EXOC3L4, EXOC4, EXOC5, EXOC6B, EXOC7, EXOG, EXOSC1, EXOSC3, EXOSC4, EXOSC6, EXOSC7, EXOSC8, EXOSC9,
EXPH5, EXT1, EXT2, EXTL2, EXTL3, EYA3, EYS, EZH1, EZR, F10, F11, F2, F2RL1, F3, F5, F7, FA2H, FAAH2, FAAP20, FAAP24, FABP1, FABP5, FABP5P3, FADS1, FADS3,
FAF1, FAH, FAHD1, FAHD2A, FALEC, FAM107B, FAM114A2, FAM117A, FAM117B, FAM120AOS, FAM120B, FAM133B, FAM135A, FAM135B, FAM13A, FAM149B1, FAM157A, FAM162A, FAM168A, FAM174A, FAM174A-DT, FAM185A, FAM193B, FAM199X, FAM204A,
FAM216A, FAM219A, FAM220A, FAM225A, FAM228B, FAM229B, FAM234B, FAM32A, FAM3C, FAM43A, FAM47E, FAM47E-STBD1, FAM50B, FAM53B, FAM66B, FAM66C, FAM76B, FAM86B1, FAM86B2, FAM86B3P, FAM86C1P, FAM86HP, FAM86JP, FAM86KP, FAM86MP,
FAM8A1, FAN1, FANCA, FANCB, FANCE, FANCI, FANCM, FANK1, FAR2-AS1, FARP1, FARP2, FASN, FASTK, FASTKD1, FASTKD2, FASTKD3, FASTKD4, FASTKD5, FAT1, FAU, FAXDC2, FBF1, FBH1, FBL, FBLL1,
FBLN1, FBN1, FBRS, FBXL12, FBXL13, FBXL15, FBXL17, FBXL2, FBXL4, FBXL5, FBXL9P, FBXO15, FBXO16, FBXO21, FBXO22, FBXO25, FBXO28, FBXO31, FBXO33, FBXO34, FBXO34-AS1, FBXO36, FBXO38, FBXO4, FBXO42,
FBXO43, FBXO44, FBXO45, FBXO46, FBXO48, FBXO6, FBXO8, FBXW11, FBXW2, FBXW4, FBXW7, FCF1, FCGRT, FCHSD1, FCHSD2, FDXACB1, FDXR, FEM1B, FER, FERMT2, FEZ2, FEZF1, FEZF1-AS1, FGA, FGD4,
FGF18, FGFBP3, FGFR1, FGFR1OP2, FGFR2, FGFR3P6, FGFR4, FGG, FGGY, FGL1, FH, FHAD1, FHIP1A, FHIP1B, FHIT, FHL1P1, FHL2, FIBP, FICD, FIG4, FIGN, FIGNL1, FILIP1L, FIP1L1, FIS1,
FITM1, FITM2, FIZ1, FKBP15, FKBP2, FKBP3, FKBP9P1, FKTN, FKTN-AS1, FLAD1, FLJ30679, FLJ33534, FLNA, FLOT1, FLRT3, FLT3LG, FLVCR1, FLVCR1-DT, FLVCR2, FLYWCH1, FMNL1, FMNL2, FMNL3, FMO4, FMO5,
FNBP1, FNBP1L, FNBP4, FNDC3A, FNDC3B, FNIP1, FNTA, FOCAD-AS1, FOSB, FOSL1, FOSL2, FOXA1, FOXA2, FOXA3, FOXJ1, FOXJ3, FOXK2, FOXM1, FOXN2, FOXN3, FOXN3-AS1, FOXO1, FOXO3, FOXP1, FOXQ1,
FOXRED1, FPGS, FPGT, FPGT-TNNI3K, FPR1, FRA10AC1, FRAT1, FRAT2, FREM1, FRG1, FRG1-DT, FRG1BP, FRG1CP, FRG1HP, FRK, FRMD3, FRMD6, FRRS1, FRS2, FRS3, FRY, FRZB, FSBP, FSCN1, FSIP1,
FSIP2, FST, FSTL3, FTCD, FTCDNL1, FTH1, FTL, FTO, FTSJ3, FUBP1, FUCA1, FUCA2, FURIN, FUT5, FUT6, FUT8, FUZ, FXN, FXYD6, FYN, FZD4, FZD4-DT, FZD5, G2E3, G3BP1,
G3BP1P1, G3BP2, G6PC3, G6PD, GAA, GABARAP, GABARAPL1, GABBR1, GABRE, GAD1, GADD45A, GADD45B, GADD45GIP1, GAK, GALE, GALK1, GALK2, GALM, GALNS, GALNT12, GALNT18, GALNT2, GALNT4, GALT, GAMT,
GANAB, GANC, GAPDH, GAPVD1, GAREM1, GARS1, GART, GAS2, GAS2L1, GAS2L3, GAS5, GATAD1, GATAD2A, GATAD2B, GATB, GATC, GATM, GBA1, GBA1LP, GBP2, GBX2, GBX2-AS1, GCA, GCC2, GCC2-AS1,
GCDH, GCFC2, GCH1, GCHFR, GCLC, GCLM, GCNT1, GCNT2, GCNT3, GCSH, GDAP1, GDE1, GDF15, GDF5, GDF9, GDI2, GDPGP1, GEMIN2, GEMIN4, GEMIN5, GEMIN6, GEMIN7, GEN1, GET1, GET3,
GET4, GFER, GFI1, GFI1B, GFM1, GFM2, GFOD3P, GGA1, GGA2, GGACT, GGCT, GGCX, GGH, GGNBP2, GGPS1, GGT1, GGT7, GHET1, GHITM, GHR, GHRL, GID4, GID8, GIGYF2, GIHCG,
GIN1, GINM1, GINS1, GINS2, GINS3, GINS4, GIPC1, GIPC2, GIPR, GIT1, GIT2, GJB1, GK, GKAP1, GLA, GLB1, GLCCI1, GLDC, GLE1, GLG1, GLI1, GLIPR1L1, GLIS2, GLIS3, GLMP,
GLO1, GLRA1, GLRX, GLRX3, GLRX5, GLS, GLS2, GLT8D1, GLT8D2, GLTC1, GLTPD2, GLUD1, GLUD1P2, GLUD1P3, GLUL, GLYATL1-AS1, GLYR1, GMDS, GMEB2, GMFG, GMNN, GMPS, GNA12, GNA13, GNAI2,
GNAI3, GNAL, GNAQ, GNAS, GNB1, GNB5, GNE, GNG4, GNG5, GNL3, GNL3L, GNPDA2, GNPNAT1, GNPTAB, GNRHR2, GOLGA1, GOLGA3, GOLGA4, GOLGA7, GOLGA8A, GOLGA8B, GOLM2, GOLPH3, GOLPH3L, GOLT1A,
GOLT1B, GON4L, GON7, GOPC, GORAB, GORAB-AS1, GORASP1, GORASP2, GOSR1, GOSR2, GOT1, GOT1-DT, GOT2, GPALPP1, GPAM, GPAT3, GPATCH2L, GPATCH3, GPATCH8, GPBP1, GPBP1L1, GPC3, GPCPD1, GPD1, GPHA2,
GPHRA, GPHRB, GPI, GPKOW, GPN1, GPN2, GPN3, GPNMB, GPR107, GPR108, GPR137C, GPR155, GPR158, GPR160, GPR17, GPR19, GPR35, GPR37L1, GPR39, GPR6, GPRC5B, GPRC5C, GPRC5D-AS1, GPS2, GPSM2,
GPT2, GPX1, GPX3, GRAMD1A, GRAMD1C, GRAMD2B, GRAMD4, GRASLND, GRB10, GRB2, GRB7, GREB1, GRHPR, GRIA2, GRIN2C, GRK3, GRK4, GRK6, GRM1, GRM2, GRN, GRPEL1, GRPEL2, GRSF1, GS1-204I12.4,
GSAP, GSDMA, GSDMD, GSE1, GSK3A, GSK3B, GSK3B-DT, GSN, GSPT1, GSR, GSS, GSTA4, GSTA6P, GSTCD, GSTM2, GSTM4, GSTO1, GSX1, GTF2A1, GTF2A1-AS1, GTF2A2, GTF2B, GTF2E1, GTF2E2, GTF2F2,
GTF2H1, GTF2H2C, GTF2H3, GTF2H5, GTF2IP12, GTF3C1, GTF3C2, GTF3C2-AS2, GTF3C3, GTF3C5, GTF3C6, GTPBP1, GTPBP2, GTPBP3, GTPBP4, GUCD1, GUF1, GUK1, GUSB, GUSBP1, GUSBP2, GUSBP5, GVQW3, GXYLT1, GYG1,
GYS1, GZF1, H1-10, H1-4, H1-9P, H2AC11, H2AC14, H2AC15, H2AC16, H2AC21, H2AC4, H2AC7, H2AJ, H2AX, H2AZ1, H2AZ2, H2AZ2-DT, H2BC14, H2BC15, H2BC16P, H2BC7, H3-3B, H3C10, H3C6, H3P41,
H3P9, H4C12, H4C16, H4C2, H4C3, H4C4, H4C5, H4C8, H6PD, HAAO, HABP4, HACD2, HACD3, HADH, HADHA, HADHB, HAGH, HAGLR, HAL, HAPSTR1, HARBI1, HARS1, HARS2, HASPIN, HAT1,
HAUS2, HAUS3, HAUS6, HAUS8, HAVCR1, HAVCR2, HAX1, HBP1, HBS1L, HBZP1, HCCAT5, HCCS-DT, HCFC2, HCG15, HCG20, HCG25, HCG27, HCG9, HCP5, HDAC11, HDAC2, HDAC4, HDAC4-AS1, HDAC5, HDAC7,
HDDC3, HDGF, HDGFL2, HDIP1, HDLBP, HEATR1, HEATR5A, HEATR5A-DT, HEBP2, HECA, HECTD1, HECTD3, HECTD4, HECW1, HEG1, HELB, HELQ, HEMK1, HEMK2, HERC1, HERC2P2, HERC3, HERC4, HERC5, HERPUD1,
HERPUD2, HERPUD2-AS1, HES1, HEXA, HEXA-AS1, HEXB, HEXIM1, HEXIM2, HEXIM2-AS2, HEY2, HEY2-AS1, HFE, HGD, HGS, HHAT, HHATL, HHEX, HIBADH, HIBCH, HIF1A, HIF1AN, HIKESHI, HILPDA, HILPDA-AS1, HINFP,
HINT1, HINT2, HINT3, HIP1, HIPK1, HIPK1-AS1, HIRA, HISLA, HIST1H3C, HIVEP1, HIVEP3, HJURP, HK2, HK2-DT, HLA-C, HLA-DMA, HLA-E, HLA-F-AS1, HLA-L, HLCS, HLF, HLTF, HM13-IT1, HMBOX1, HMBS,
HMG20A, HMG20B, HMGA1, HMGA2, HMGB1, HMGB2, HMGB3, HMGCL, HMGCR, HMGN1, HMGN2, HMGN3, HMGN4, HMGXB3, HMGXB4, HMOX1, HMOX2, HNF1A, HNF4A, HNF4A-AS1, HNF4G, HNMT, HNRNPA1, HNRNPA2B1, HNRNPA3,
HNRNPAB, HNRNPC, HNRNPD, HNRNPDL, HNRNPF, HNRNPH2, HNRNPH3, HNRNPL, HNRNPLL, HNRNPM, HNRNPR, HNRNPU, HNRNPUL1, HOMER1, HOMEZ, HOOK1, HOOK2, HOXA13, HOXA4, HOXA5, HP, HP1BP3, HPCAL1, HPD, HPF1,
HPN, HPR, HPS3, HPS5, HPX, HRAS, HRCT1, HRH3, HROB, HS1BP3-IT1, HS2ST1, HS3ST2, HSBP1, HSBP1L1, HSCB, HSD11B1L, HSD17B11, HSD17B12, HSD17B14, HSD17B2, HSD17B3-AS1, HSD17B6, HSD17B7, HSD17B7P2, HSD3B7,
HSD52, HSDL2, HSF2, HSF2BP, HSF4, HSP90AA1, HSP90AB1, HSP90B1, HSPA1A, HSPA1L, HSPA2, HSPA2-AS1, HSPA4, HSPA4L, HSPA8, HSPB1, HSPB7, HSPBAP1, HSPBAP1P1, HSPBP1, HSPD1, HSPE1, HSPE1-MOB4, HTD2, HTR1A,
HTR5A, HTRA2, HUS1, HUWE1, HYAL2, HYAL3, HYCC1, HYCC2, HYKK, HYOU1, IARS1, IARS2, IBA57-DT, IBTK, ICA1L, ICAM3, ICE1, ID1, ID2, ID2-AS1, IDH1, IDH1-AS1, IDH3A, IDH3G, IDI1,
IER2, IER3IP1, IER5, IFFO2, IFI35, IFI6, IFIT1, IFITM2, IFNAR1, IFNGR1, IFRD1, IFRD2, IFT122, IFT140, IFT172, IFT25, IFT38, IFT46, IFT54, IFT56, IFT57, IFT74, IFT80, IFTAP, IGBP1
